# Human adenovirus 22 ORF3 (gene: E4)

Organism: Homo sapiens
Source: Enrichr library Virus-Host PPI P-HIPSTer 2020
Set type: human proteins that interact, or are predicted to interact, with a virus or viral protein
Resource: http://phipster.org/

Genes (21):
- APP (amyloid beta precursor protein)
- B2M (beta-2-microglobulin)
- CD8A (CD8 subunit alpha)
- CTNNB1 (catenin beta 1)
- EGFR (epidermal growth factor receptor)
- ELAVL1 (ELAV like RNA binding protein 1)
- ESR1 (estrogen receptor 1)
- FN1 (fibronectin 1)
- GRB2 (growth factor receptor bound protein 2)
- LARP7 (La ribonucleoprotein 7, transcriptional regulator)
- NPM1 (nucleophosmin 1)
- PFAS (phosphoribosylformylglycinamidine synthase)
- SQSTM1 (sequestosome 1)
- SRC (SRC proto-oncogene, non-receptor tyrosine kinase)
- SREK1 (splicing regulatory glutamic acid and lysine rich protein 1)
- STAT1 (signal transducer and activator of transcription 1)
- STAT3 (signal transducer and activator of transcription 3)
- SUMO1 (small ubiquitin like modifier 1)
- SUMO2 (small ubiquitin like modifier 2)
- TP53 (tumor protein p53)
- TRIM28 (tripartite motif containing 28)
